Bos mutus: curated Gene Ontology annotations
Source: UniProt-GOA
Evidence codes: ISS sequence or structural similarity

cytoskeleton (cellular component, GO:0005856)
- E5288_WYG007754 (Uncharacterized protein): located in, ISS

dense body (cellular component, GO:0097433)
- E5288_WYG007754: located in, ISS

extracellular region (cellular component, GO:0005576)
- E5288_WYG017667 (Fibroblast growth factor): located in, ISS

focal adhesion (cellular component, GO:0005925)
- E5288_WYG007754: located in, ISS

membrane (cellular component, GO:0016020)
- E5288_WYG018629 (Uncharacterized protein): located in, ISS (part of pinealocyte; part of pineal body)

nucleus (cellular component, GO:0005634)
- E5288_WYG005901 (Actin-related protein 6): located in, ISS

plasma membrane (cellular component, GO:0005886)
- E5288_WYG007754: located in, ISS

protein-containing complex (cellular component, GO:0032991)
- E5288_WYG006559 (Peptidyl-prolyl cis-trans isomerase): part of, ISS

peptidyl-prolyl cis-trans isomerase activity (molecular function, GO:0003755)
- E5288_WYG006559: enables, ISS

protein binding (molecular function, GO:0005515)
- E5288_WYG006559: enables, ISS

protein folding (biological process, GO:0006457)
- E5288_WYG006559: involved in, ISS

response to food (biological process, GO:0032094)
- E5288_WYG017667: involved in, ISS

response to insulin (biological process, GO:0032868)
- E5288_WYG009176 (Leptin): involved in, ISS

response to light stimulus (biological process, GO:0009416)
- E5288_WYG018629: involved in, ISS (part of pinealocyte; part of pineal body)
